Organism: Rattus norvegicus
Source: Rat Genome Database disease ontology annotations
Evidence codes: ISO sequence orthology

Genes annotated directly (1):
- Pik3r1 (phosphoinositide-3-kinase regulatory subunit 1): ISO from OMIM; ISO from ClinVar PMID:10768093

Disease: immunodeficiency 36
A combined T cell and B cell immunodeficiency characterized by infantile or childhood onset of recurrent bacterial respiratory tract infections, lymphoproliferation, variable antibody deficiency (sometimes with hyper IgM), chronic viral infection (EBV, CMV), and autoimmunity that has material basis in heterozygous mutation in the PIK3R1 gene on chromosome 5q13.
Identifier: DOID:0111949
Synonyms: activated phosphoinositide 3-kinase delta syndrome 2; activated PI3K-delta syndrome 2; APDS2; IMD36; immunodeficiency-36 with lymphoproliferation
Parent terms: is a autosomal dominant disease; is a combined T cell and B cell immunodeficiency
